GO term: transcription factor TFIID complex
Species: Caenorhabditis elegans
Database: Gene Ontology annotations
Description: A complex composed of TATA binding protein (TBP) and TBP associated factors (TAFs); the total mass is typically about 800 kDa. Most of the TAFs are conserved across species. In TATA-containing promoters for RNA polymerase II (Pol II), TFIID is believed to recognize at least two distinct elements, the TATA element and a downstream promoter element. TFIID is also involved in recognition of TATA-less Pol II promoters. Binding of TFIID to DNA is necessary but not sufficient for transcription initiation from most RNA polymerase II promoters.
Identifier: GO:0005669
Parent terms: is a RNA polymerase II transcription regulator complex; part of RNA polymerase II, holoenzyme
Aspect: cellular component
Evidence codes: IBA biological aspect of ancestor; IEA electronic annotation; ISS sequence or structural similarity

Genes annotated directly (4):
- taf-1 (Bromo domain-containing protein;Transcription initiation factor TFIID subunit 1): part of, IEA; IBA; ISS PMID:14726532
- Y54E2A.8 (Bromodomain associated domain-containing protein;Coiled-coil domain-containing protein 137): part of, IEA
- tbp-1 (TATA-box-binding protein): part of, ISS
- taf-7.1 (TAFII55 protein conserved region domain-containing protein): part of, IEA; IBA; ISS PMID:11566890

Genes annotated directly: part of, IBA (5):
- pqn-51 (Prion-like-(Q/N-rich)-domain-bearing protein)
- taf-10 (Transcription initiation factor TFIID subunit 10)
- taf-13 (Transcription initiation factor TFIID subunit 13)
- taf-5 (Transcription initiation factor TFIID subunit 5)
- taf-9 (Transcription initiation factor TFIID subunit 9)

Genes annotated directly: part of, IEA; IBA (11):
taf-11.1, taf-11.2, taf-11.3, taf-12, taf-2, taf-3, taf-4, taf-6.1, taf-6.2, taf-7.2, taf-8
